Organism: Homo sapiens
Source: Harmonizome dataset GO Cellular Component Annotations 2025
Set type: cellular component
Association: gene-cellular component associations from curated gene annotations
Measurement: association by literature curation

Genes (23):
- B4GALT1 (beta-1,4-galactosyltransferase 1)
- CDH2 (cadherin 2)
- CDSN (corneodesmosin)
- DSC3 (desmocollin 3)
- DSG1 (desmoglein 1)
- DSG2 (desmoglein 2)
- DSG3 (desmoglein 3)
- DSG4 (desmoglein 4)
- DSPP (dentin sialophosphoprotein)
- FZR1 (fizzy and cell division cycle 20 related 1)
- JAM3 (junctional adhesion molecule 3)
- JUP (junction plakoglobin)
- KAZN (kazrin, periplakin interacting protein)
- KLHL24 (kelch like family member 24)
- KRT80 (keratin 80)
- PERP (p53 apoptosis effector related to PMP22)
- PKP1 (plakophilin 1)
- PKP2 (plakophilin 2)
- PKP3 (plakophilin 3)
- PKP4 (plakophilin 4)
- POF1B (POF1B actin binding protein)
- RCAN1 (regulator of calcineurin 1)
- UBA1 (ubiquitin like modifier activating enzyme 1)

Set: desmosome
A cell-cell junction in which: on the cytoplasmic surface of each interacting plasma membrane is a dense plaque composed of a mixture of intracellular anchor proteins; a bundle of keratin intermediate filaments is attached to the surface of each plaque; transmembrane adhesion proteins of the cadherin family bind to the plaques and interact through their extracellular domains to hold the adjacent membranes together by a Ca2+-dependent mechanism. (Gene Ontology, GO_0030057)
Link: http://amigo.geneontology.org/amigo/term/GO:0030057
